Ovarian Serous Adenocarcinoma
Homo sapiens, Enrichr library DisGeNET

Set type: genes associated with a disease
Resource: https://www.disgenet.org

Genes (96):
ABCA13, ACOXL, ALK, APC, AURKA, AURKB, BRAF, BRCA1, BRCA2, BUB1, CALR, CAMKV, CDKL5, CDKN2B-AS1, CIAPIN1, DKK1, DYRK2, EHF, ERN1, FGFR2, FKBP10, FRY, GSN, HAGLR, HMGA2,
HNF1B, IL10, JAK2, KCNH1, KCNMA1, KRAS, KRT8, LAMA3, LINC00824, LINC01111, LRRK2, LSS, MAP2K4, MAP3K4, MARK1, MAST1, MIR195, MIR21, MIR483, MIR486-1, MIR497, MIR509-1, MIR510, MLLT10, MSLN,
MTDH, MTX1, MYO3A, NACC1, NEK10, NEK7, NEUROD1, NF1, NOTCH3, NTRK1, OLFM4, PAX2, PAX8, PDCD4, PIK3CA, PKN1, PLEKHM1, PROK1, PTGS2, RAD51B, RAF1, RALY, RSF1, RSPO1, SCN1A,
SKAP1, SLK, SNRK, ST3GAL1, STK36, TEK, TERT, TK1, TP53, TRIM24, TRIM27, TRPM7, TRRAP, TSC1, TTC28, TTN, TUBA1C, TUBB4B, UBE2N, WT1-AS, ZMYND10
